# hepatic duct development (GO:0061011)

Organism: Danio rerio
Source: FishEnrichr library GO Biological Process GeneRIF Predicted zscore
Set type: genes predicted for the term from their co-expression with genes already linked to it

Genes (106):
- slc43a1a (solute carrier family 43 member 1a)
- her1 (hairy-related 1)
- foxa3 (forkhead box A3)
- elavl1a (ELAV like RNA binding protein 1a)
- chd7 (chromodomain helicase DNA binding protein 7)
- nog1 (noggin 1)
- racgap1 (Rac GTPase activating protein 1)
- id1 (inhibitor of DNA binding 1, HLH protein)
- sall4 (spalt-like transcription factor 4)
- cyp26a1 (cytochrome P450 family 26 subfamily A member 1)
- foxh1 (forkhead box H1)
- lft1 (lefty1)
- cdk2 (cyclin dependent kinase 2)
- yap1 (Yes1 associated transcriptional regulator)
- slc17a8 (solute carrier family 17 member 8)
- pcna (proliferating cell nuclear antigen)
- snw1 (SNW domain containing 1)
- fzd7a (frizzled class receptor 7a)
- ruvbl2 (RuvB-like AAA ATPase 2)
- fgf3 (fibroblast growth factor 3)
- pcsk5a (proprotein convertase subtilisin/kexin type 5a)
- gpc4 (glypican 4)
- hspb1 (heat shock protein family B (small) member 1)
- wnt5b (wingless-type MMTV integration site family, member 5b)
- sox2 (SRY-box transcription factor 2)
- bmp2b (bone morphogenetic protein 2b)
- rad21a (RAD21 cohesin complex component a)
- snai1a (snail family zinc finger 1a)
- ctcf (CCCTC-binding factor (zinc finger protein))
- sox11b (SRY-box transcription factor 11b)
- nolc1 (nucleolar and coiled-body phosphoprotein 1)
- alcamb (activated leukocyte cell adhesion molecule b)
- ssrp1a (structure specific recognition protein 1a)
- metap2b (methionyl aminopeptidase 2b)
- smo (smoothened, frizzled class receptor)
- nucleolin (nucleolin multifunctional protein)
- plrg1 (pleiotropic regulator 1)
- apela (apelin receptor early endogenous ligand)
- otol1a (otolin 1a)
- cenpw (centromere protein W)
- ybx1 (Y box binding protein 1)
- fgfr1a (fibroblast growth factor receptor 1a)
- gar1 (GAR1 ribonucleoprotein)
- vox (ventral homeobox)
- ttk (ttk protein kinase)
- dkc1 (dyskerin pseudouridine synthase 1)
- wee1 (WEE1 G2 checkpoint kinase)
- ruvbl1 (RuvB-like AAA ATPase 1)
- sp5l (Sp5 transcription factor-like)
- fbl (fibrillarin rRNA 2'-O-methyltransferase)
- fgf8a (fibroblast growth factor 8a)
- ror2 (receptor tyrosine kinase-like orphan receptor 2)
- ccnd1 (cyclin D1)
- tp53 (tumor protein p53)
- stm (starmaker)
- rbm24a (RNA binding motif protein 24a)
- selenoh (selenoprotein H)
- dkk1b (dickkopf WNT signaling pathway inhibitor 1b)
- dld (deltaD)
- prim1 (DNA primase subunit 1)
- sfrp1a (secreted frizzled-related protein 1a)
- sae1 (SUMO1 activating enzyme subunit 1)
- dpy30 (dpy-30 histone methyltransferase complex regulatory subunit)
- esco2 (establishment of sister chromatid cohesion N-acetyltransferase 2)
- dhfr (dihydrofolate reductase)
- atp2b1a (ATPase plasma membrane Ca2+ transporting 1a)
- slc16a1b (solute carrier family 16 member 1b)
- panx1a (pannexin 1a)
- prpf8 (pre-mRNA processing factor 8)
- rarab (retinoic acid receptor, alpha b)
- rap1aa (RAP1A, member of RAS oncogene family a)
- smarca4a (SWI/SNF related BAF chromatin remodeling complex subunit ATPase 4a)
- tbx16 (T-box transcription factor 16)
- rac1a (Rac family small GTPase 1a)
- snu13b (SNU13 homolog, small nuclear ribonucleoprotein b (U4/U6.U5))
- gspt1l (G1 to S phase transition 1, like)
- hes3 (hes family bHLH transcription factor 3)
- etv4 (ETS variant transcription factor 4)
- vangl2 (VANGL planar cell polarity protein 2)
- foxi1 (forkhead box i1)
- pard6gb (par-6 family cell polarity regulator gamma b)
- lft2 (lefty2)
- ajuba (ajuba LIM protein)
- sox19a (SRY-box transcription factor 19a)
- dvl2 (dishevelled segment polarity protein 2)
- cdkn1ca (cyclin dependent kinase inhibitor 1Ca)
- gsc (goosecoid)
- ezh2 (enhancer of zeste 2 polycomb repressive complex 2 subunit)
- smad5 (SMAD family member 5)
- s100s (S100 calcium binding protein S)
- arf1 (ARF GTPase 1)
- pip5k1aa (phosphatidylinositol-4-phosphate 5-kinase, type I, alpha, a)
- pou5f3 (POU domain, class 5, transcription factor 3)
- ncaph (non-SMC condensin I complex, subunit H)
- efnb2b (ephrin B2b)
- ddx39ab (DExD-box helicase 39Ab)
- cdt1 (chromatin licensing and DNA replication factor 1)
- tdgf1 (teratocarcinoma-derived growth factor 1)
- ryk (receptor like tyrosine kinase)
- akap12b (A-kinase anchoring protein 12b)
- actl6a (actin like 6A)
- hcfc1a (host cell factor C1a)
- utp25 (UTP25 small subunit processor component)
- arf5 (ADP-ribosylation factor 5)
- smarcc1a (SWI/SNF related BAF chromatin remodeling complex subunit C1a)
- vrtn (vertebrae development associated)
